oogenesis variant WBPhenotype:0000186
Caenorhabditis elegans, WormEnrichr library RNAi Phenotypes WormBase 2018

Set type: genes associated with a phenotype

Genes (182):
mrpl-47, pigo-1, Y51H7C.41, pigv-1, pitp-1, pigu-1, vtip-1, vha-8, F38A1.8, ins-17, puf-7, vab-15, aars-2, egg-4, F55B11.2, algn-2, tost-1, noa-1, tag-335, pgm-3, pcn-1, hpl-2, npr-30, pod-1, rpb-11,
T01C3.11, arp-11, ucr-1, Y54H5A.2, rbm-25, trd-1, pap-1, nex-3, thoc-2, mdt-6, Y41E3.1, Y57G7A.5, rme-8, gpaa-1, bcas-2, nssp-34, fem-3, oma-1, cir-1, sptf-3, puf-5, erh-2, apc-17, oma-2, puf-6,
sqt-1, spk-1, elo-5, rmd-1, egrh-1, aos-1, tpxl-1, nspb-2, cogc-4, txdc-9, jmjd-3.1, bath-44, F37C12.14, top-3A, F48G7.8, ifet-1, uri-1, ZK686.3, czw-1, ints-6, eif-3.E, rsp-6, hmg-3, dgtr-1, ptc-1,
sqv-5, cbp-1, gpa-12, R186.8, rps-17, R186.3, dhc-3, F32D8.13, tkr-3, F26C11.3, wee-1.3, top-1, sec-23, perm-1, dss-1, rab-1, mdt-15, ptr-2, rab-6.2, F21D12.2, F32D8.5, sca-1, T02H6.3, hrpr-1, ral-1,
T04A8.7, C36A4.4, pdha-1, unc-62, vps-45, Y51A2A.4, adr-1, clec-208, Y54G2A.15, etr-1, unc-32, eef-2, use-1, rig-6, C14C11.4, cra-1, unc-37, R09E10.6, mcm-6, K10F12.6, zmp-2, emb-8, sec-24.2, mrpl-45, dlc-1,
fbxa-215, egg-3, mfsd-13.2, F22G12.3, gls-1, mbd-2, cyp-31A2, dvc-1, cpf-1, perm-5, clec-207, hrpa-1, noah-2, eif-3.D, emb-1, plk-1, fbxa-6, etc-1, egg-6, sna-3, ima-3, nspb-4, rab-8, smk-1, csn-5,
nspb-5, T02H6.11, rsp-5, spin-2, vha-12, gld-1, atln-1, mdt-19, F48G7.7, gld-3, nspb-3, cogc-2, cdc-26, ZC376.8, apc-11, rsp-8, D2005.1, nhr-112, aps-3, Y48E1B.17, sec-5, nspb-1, gei-4, dad-1, pigk-1,
nkb-1, cyb-1, F48G7.5, F35C5.3, cdk-1, syp-1, egg-5
